Myopathy
Homo sapiens, Enrichr library GeDiPNet 2023

Set type: genes associated with a disease
Resource: http://gedipnet.bicnirrh.res.in/

Genes (278):
ABCC9, ABHD5, ACACA, ACADM, ACADS, ACADVL, ACTA1, ACTC1, ACTN2, ADGRG6, ADSS1, AGK, AGL, AGPAT2, ALB, ALG14, ALG2, ALPL, AMPD1, ANKRD1, ANO5, AP1S2, ARG1, ASIC4-AS1, ASTN2,
B3GALNT2, B4GALT1, BAG3, BAZ1B, BIN1, BSCL2, C1QBP, CAP2, CAPN3, CASQ1, CAV1, CAVIN1, CCDC174, CCDC78, CDCP1, CDH23, CENPF, CFL2, CHKB, CHRNB1, CHRND, CHRNE, CISD2, CLCN1, CLIP2,
CLTA, CNTNAP1, COL12A1, COL4A1, COL6A1, COL6A2, COL6A3, COLQ, CPT2, CRPPA, CRYAB, CSF3, CSRP3, CTSB, DES, DMD, DNA2, DNM1L, DNM2, DOLK, DPAGT1, DPM3, DSG2, DYNC1H1, DYSF,
EIF2AK4, ELN, EMD, EPG5, ERGIC1, EVC2, FABP3, FHL1, FHL2, FKBP14, FKRP, FKTN, FLAD1, FLNC, FOS, GAA, GABRD, GATAD1, GCLC, GFER, GFPT1, GK, GMPPB, GNE, GTF2I,
GTF2IRD1, HADHA, HADHB, HINT1, HMGCR, HNRNPA1, HNRNPA2B1, HNRNPDL, HSPB8, HSPG2, HTR3B, HTR7, IL1B, INPP5K, INS, IRF2BPL, ISCU, ITGA7, KBTBD13, KCNAB2, KLHL41, KLHL9, LAMA4, LAMB2, LARGE1,
LDB3, LIMK1, LMNA, LMNB2, LMOD3, MAOA, MEGF10, MGME1, MICU1, MT-ATP6, MT-CO1, MT-CO2, MT-CO3, MT-CYB, MT-ND1, MT-ND2, MT-ND4, MT-ND4L, MT-ND5, MT-ND6, MT-TC, MT-TE, MT-TF, MT-TH, MT-TI,
MT-TK, MT-TL1, MT-TP, MT-TQ, MT-TS1, MT-TS2, MT-TT, MT-TV, MT-TW, MTM1, MTMR14, MYBPC1, MYBPC3, MYF6, MYH2, MYH6, MYH7, MYHAS, MYMK, MYO18B, MYOT, MYPN, NARS2, NDUFA11, NDUFAF1,
NDUFAF4, NDUFB3, NDUFS2, NEB, NEBL, NEFH, NEFL, NEXN, NR4A2, NUBPL, OPA1, ORAI1, PABPN1, PANK2, PDE11A, PDE8B, PGAM2, PGK1, PLEC, PLN, PNPLA2, POLG, POMGNT1, POMT1, POMT2,
PPARA, PPARG, PPCS, PPP1R14C, PRDM16, PRKACA, PRKAG2, PRKAR1A, PSEN1, PSEN2, PTEN, PUS1, PYGM, PYROXD1, RAF1, RAPSN, RBM20, RERE, RET, RFC2, RIF1, RMND1, RRM2B, RYR1, SCN4A,
SCN5A, SDHA, SDHD, SELENON, SFTPC, SGCB, SGCD, SIL1, SKI, SLC22A5, SLC25A3, SLC25A4, SLCO1B1, SMAD4, SPEG, SRPK3, STIM1, TAF1A, TBCE, TBL2, TCAP, TGFB1, TK2, TMPO, TNNC1,
TNNI2, TNNI3, TNNT1, TNNT2, TPI1, TPM1, TPM2, TPM3, TRAPPC11, TRIM32, TRMU, TTN, TTN-AS1, TXNRD2, UBA1, USP8, VAMP1, VCL, VCP, VMA21, VPS13A, WFS1, WWTR1, XDH, XK,
YARS2, ZBTB20, ZNF536
